Organism: Canis lupus familiaris
Source: Gene Ontology annotations
Aspect: cellular component
Evidence codes: IEA electronic annotation

Genes annotated directly (1):
- SIN3B (SIN3 transcription regulator family member B): located in, IEA

GO term: autosome
Any chromosome other than a sex chromosome.
Identifier: GO:0030849
Parent terms: is a chromosome
